# EBF1 (EBF transcription factor 1)

Organism: Homo sapiens
Source: ChEA3 tissue library, circulatory
Content: genes co-expressed with the factor in samples of this tissue

Co-expressed genes (300):
SPATA6, STK3, EFHC1, CCDC122, SSBP2, ATP9B, RP11-749H20.3, SPTLC3, DDHD1, CYP46A1, TMEM45A, SOX5, ZNF471, POU5F2, KPNA5, FCRL5, TMEM212, ZDHHC15, CLN5, FAM228B, ZSCAN30, RPAP2, CCDC169, INTU, ANGPTL1,
TEX35, TMOD2, CFAP69, TBC1D8B, KCNV1, POTEC, NOPCHAP1, TRAPPC3L, PURA, MIPOL1, HTN1, BLOC1S6, DIP2C-AS1, KIAA1328, TMEM182, FRK, AP002962.1, FBXO15, FSIP2, WDPCP, VSTM4, NLGN4X, PRDM5, ABO, KLF8,
CHL1, KCNT2, APOL6, ASTN2, CYSLTR1, ZNF37A, ABCC9, ATP10B, CCDC171, EFCAB6, SYNPO2, SHISA9, PPM1A, NXNL2, ZDHHC17, PCDHA4, ADAMTSL3, RP11-536C10.3, CYP4F11, RCOR3, NEDD4, SFT2D2, SRD5A1, ZC3H11D, TEX9,
SCART1, NFIA, ZNF37BP, TSHZ2, TGFBR3, TPRXL, ADGRL3, ORC4, LRRN3, DCLK1, MGAT4C, ZBTB20, MTRFR, NUDT16L2P, ACSS3, EPPIN, PGBD2, ABCA6, TPH2, PHC3, FGF13, ZNF280D, SZT2, RP11-47I22.4, FAM241A,
MKLN1, HTN3, ZBTB44, ZNF480, ASB4, CD36, MAF, ABCA10, RGMA, NTRK2, GPR155, ANKRD10, PUS7L, B3GAT1, GNAL, ZNF154, SPRY1, LCLAT1, ZNF548, SPATA6L, IQCF3, LECT2, RBMS3, MAGI2, CD302,
MBD5, GATM, LHFPL5, MORC4, RP11-504P24.3, FTO, SORCS1, FOXO3, ZNF264, FAM13C, CCDC144BP, RP5-1021I20.4, RP11-231N9.1, SPARCL1, BMS1P1, LNPEP, ZBTB37, SELENOP, N4BP2L2, ENPEP, GRIA1, ZNF233, EYS, ZNF441, REV3L,
CAPS2, ZNF736, PLP1, CNTNAP2, A2M, TMC2, ADAM32, NRXN1, WDFY2, ARID1B, XRCC2, ZNF529, GUCY1A2, PGM5, TAC4, ZNF506, CD180, SYN3, RP11-153M7.3, CDKL5, C7, PTEN, INO80D, ZEB2, HELB,
TBC1D32, RP11-1023L17.1, RP11-526A4.1, CCDC144A, SHPRH, UBN2, MUC20, ZNF439, CCDC30, GAS7, DYRK2, CC2D2B, ALG13, SPEF2, POLR1HASP, GALR1, EFCAB3, ABCA8, GABPB2, RP11-33B1.1, ZNF680, FBXO25, ZNF44, ASPA, PLEKHA5,
PARP15, ESR1, RP3-415N12.1, JAM2, KANSL1L, NCOA2, VNN3P, ACSM2A, PTGR2, ODF2L, ARHGAP15, NF1, ANKLE1, ANKRD36BP2, CA5B, HIPK3, NDUFAF4P4, LINC02898, USP33, CCDC148, SPP2, MTND4P32, AP3B2, TET1, FAR2P2,
SERPINA10, SHC4, SBSPON, SCN7A, SLC35A3, L2HGDH, ATP1A2, C21orf91, RP11-646I6.3, ATP5F1AP10, RDH16, COL28A1, RPS4XP5, KCNJ13, SLC25A36, ITIH5, SERINC5, UTS2B, MAB21L3, CYP7B1, LRRTM2, TIGD1, SNX13, ASB3, RP11-226E21.4,
ADGRG2, PGM5P2, UGT1A7, RP11-301A5.2, XKR4, DELEC1, PTAR1, GRK3, CCDC125, OPHN1, CCDC102B, AVPR1A, THAP6, AKR1B15, ZBTB25, KYNU, CLEC4E, PEG3, KIAA0825, SCARA5, TC2N, CARINH, AGO3, RP11-455G16.1, CYB5R4,
GLB1L3, SSPN, RORA, RBMS1, POU2F1, MBNL3, RLIMP1, ANKRD20A19P, NHLRC2, STK33, WHAMMP2, BCLAF3, RUFY3, ALG10B, CHP2, HECTD2, EIF4E3, GS1-165B14.2, ZNF546, OLA1P3, DPH6, NEURL1B, LASP1NB, SYCP1, TTC34
